# HIVEP2 (HIVEP zinc finger 2)

Organism: Homo sapiens
Source: ChEA3 tissue library, lung
Content: genes co-expressed with the factor in samples of this tissue

Co-expressed genes (300):
HIVEP1 JMJD1C TP53BP2 BRAF CHD2 PRDM2 HIPK1 ARHGEF34P ATXN7 CH17-472G23.4 SPEN ATP11B PLEKHG1 ARHGEF5 AFF4 EP300 ZBTB21 SGMS2 MYCBP2 KMT2C MAP3K2 EIF2AK3 ZSWIM6 PCNX1 SPSB1
BTAF1 KDM7A RGPD2 ATXN1 NBPF19 NBPF14 RP11-274B21.1 HIPK3 NBPF26 AKAP13 MTMR3 SBNO2 MICAL2 RGPD8 PELI1 MAML2 SETD2 MAST4 RBBP6 EPC2 BLTP1 OTUD4 UTRN CREBBP AFF1
NIPBL IKZF2 CLUHP3 RIPK1 MAP3K4 SIK3 ITSN2 RGPD6 SCAF8 PRRC2C ELK4 PIK3CA NCOA2 MCL1 LATS1 ELL2 MAML1 SMC5 DOP1A VPS13D FHIP1A KDM6B AHR TIPARP IL4R
ITPKC PARP14 HERC1 TAB2 UBR1 ASH1L HECA RALGAPA2 RNF169 WDFY3 HIVEP3 RUNX1 SPG11 DLG1 INO80 IL6R TRANK1 TAB3 SLC19A2 FBXW7 HELZ INTS6L SLC41A1 SUSD6 FAM110C
USP24 LIMK2 TMEM131 LDLR RANBP2 CEP350 STAT3 C3orf52 ERRFI1 SYNE1 ETS2 PER1 SETBP1 DYRK1A FOSL2 TRIB1 NEDD9 PPP1R15B SMCHD1 MED13L CHSY1 SGPP2 BCL6 RGPD1 ROCK1
ZC3H11A ZC3H12A ARAP2 UBR2 SMG1P1 ICAM1 CHD6 PATJ TCF20 NBPF12 GALNT3 TRAPPC10 PHF3 CCDC88C CHD1 ANKRD6 CRYBG1 XRN1 AFDN FYCO1 TUT7 HELZ2 CDK13 CRY1 GOLGB1
SETX ZNF460 SNRPGP18 KIAA1217 FAM20A DMXL1 NFKBIZ SLC22A23 DUSP16 ZFC3H1 JUND ESYT2 USP54 LRIG1 CCDC186 EPB41 KDM3A IGF2R NR3C2 ITPR1 KLF5 ADAMTS9 SEMA4A GTPBP1 TMEM14EP
TLE3 CSRNP1 ARFGEF1 BPTF TET2 EFCAB14 MDN1 ATOSA MTRNR2L11 ZNF335 TANC2 WNK1 MCTP2 MXRA5 KAT6B SKIL BCL2L11 SENP6 FAM184A BIRC3 KMT2A RP11-458D21.5 ZXDB USP38 IRF6
WDR26 SON RABGAP1 RLF ZNF292 ANKRD17 MORC3 CNTRL FCHSD2 RALGDS SORL1 INO80D RASA2 CMAHP SEC24B AKAP9 ZBED6 BAZ2B CHST15 KIDINS220 ATP10D FEM1C ERAP1 CABIN1 LYST
GAREM1 BACH1 EZR BICRAL ZSWIM4 CTAGE8 BRD2 ATF7IP TNKS2 TULP4 PI4KA FOXO3 AGO2 TMF1 SDK1 SOS2 LRBA SVIL FNIP2 RNF19B KMT2D DOCK9 WDR91 TUT4 IL1R1
UBR3 NFATC1 GPR75 ETS1 ITPR2 SDC4 ARFGEF3 PPP4R1 CYLD CCDC93 TENT5C CYTH1 MYO6 MAPKAPK2 SPOPL MED13 NBPF10 NOTCH2 ZNF710 RC3H1 DICER1 GOLGA2P10 LY75 DIAPH2 MPP7
DENND4A ATP13A3 ACAP2 NUFIP2 SLC25A25 ARL5B TNIK JOSD1 ARRDC3 REL CDK17 TRAF1 AHNAK MYO1D SKI NAB1 PPP1R13B GRAMD4 NOTCH1 RALGAPA1 RP11-206L10.2 CACHD1 SPATA13 BMP2K ZC3H12C
